autosomal recessive spinocerebellar ataxia 18
Mus musculus, Alliance of Genome Resources disease annotations

An autosomal recessive cerebellar ataxia that is characterized by delayed psychomotor development, severely impaired gait due to cerebellar ataxia, ocular movement abnormalities, and intellectual disability and that has material basis in homozygous mutation in the GRID2 gene on chromosome 4q22.

Identifier: DOID:0080042
Synonyms: SCAR18
Parent terms: is a autosomal recessive cerebellar ataxia
Evidence codes: IEA electronic annotation; TAS traceable author statement

Associated genes (1):
- Grid2 (glutamate receptor, ionotropic, delta 2): implicated, TAS (Grid2<tm1(cre)Mwa>) PMID:24078737; TAS (Grid2<ho-15J>) PMID:24078737 | implicated via orthology, IEA based on GRID2 (Hsa)
